GO term: negative regulation of ascospore formation
Species: Nakaseomyces glabratus CBS 138
Database: Gene Ontology annotations
Description: Any process that stops, prevents, or reduces the frequency, rate or extent of ascospore formation, a process in which a sexual spore, named ascospore, from Ascomycete fungi was produced inside an ascus.
Identifier: GO:0075297
Parent terms: is a negative regulation of cell development; is a negative regulation of cell cycle process; is a regulation of ascospore formation; is a negative regulation of sexual sporulation resulting in formation of a cellular spore
Regulates: negatively regulates ascospore formation
Aspect: biological process
Evidence codes: IEA electronic annotation

Genes annotated directly (1):
- CAGL0D04620g: acts upstream of or within, IEA
